Organism: Homo sapiens
Source: Enrichr library COVID-19 Related Gene Sets 2021
Set type: gene sets from coronavirus studies: infection signatures, host interactors and screen hits
Resource: https://maayanlab.cloud/covid19/

Genes (370):
CCL5, IFI35, TRIM26, MVD, USP25, B2M, TMEM50B, CD84, PRKAR1B, RIGI, SNX2, PAM, BST2, SEMA7A, PTTG1IP, ACTA1, FIG4, LAIR1, ENPP4, TLDC2, CXCL10, MOV10, DYNLRB1, ALOX12, AGRN,
PARP10, ZNFX1, HSPA12B, YWHAH, RHOC, SAMSN1, CDKN3, SLC2A6, MSMO1, HTR7, CHST12, THEMIS2, RBCK1, CRIPT, PSMA3, HSH2D, PCGF5, CASP1, MFSD2B, SAP30, MITD1, NEK2, LEPROT, FABP5, PDLIM1,
CORO1B, PARP12, PRR5L, ANKFY1, TOR1B, ACTN3, INAFM2, SNX10, CARD14, FRMD4B, PARP9, SLC24A3, TSPAN9, PDZK1IP1, GBP2, TUBB3, CMPK2, VMP1, AIRE, GP5, WDR35, SLAMF8, KCNN3, CNTD1, TBCEL,
GLRX, CLEC7A, TNFSF13B, TRPT1, MAPK12, CNP, PLPPR2, COX6B1, IRF7, TMEM106A, TRAPPC1, ITPA, PRDX2, PIF1, TRPC6, SMTN, PWWP2B, LGALS9, HELZ2, ZWILCH, TRIM58, TOR3A, MAPRE3, ESRP1, TNFSF10,
AURKA, GSDMD, EIF2AK2, PSMD10, AOAH, SYTL4, STX8, MISP, KLRD1, DDAH2, KALRN, MFAP3L, MAN2B2, CYB5R4, TIFAB, OAS2, PATL2, PSMB9, CMTM3, POMP, OPHN1, DEF8, CD63, TOR1AIP1, AIF1,
ZBTB22, BDH2, MVP, TPM2, TMEM40, ISG15, APOBEC1, DLGAP5, THOC7, ATP6V0E1, TWF1, XPNPEP1, CALD1, FERMT3, RAB3D, UBE2L6, TRIM15, ZFYVE9, EVI2A, LST1, ANGPTL6, FCER1G, NUPR1, HMGN2, NDUFA7,
COA7, HFE, TMPRSS3, UBE2B, CASP7, MORC3, CCDC28B, VCPIP1, TMEM134, NOD1, ITGA2B, VPS25, VPS28, LGALS3BP, EPSTI1, TMBIM1, CYP39A1, IRF2, STAT1, CNDP2, SLC27A6, RNF114, RASSF4, PSMB8, DDX60,
SERPINI1, FAM241A, PARVB, TBK1, TMBIM4, HERC6, TESC, SRXN1, IFI44, G3BP2, IDO1, TAP1, NDC80, TDRD7, FDFT1, CDS1, PHRF1, PSME1, MLKL, CMC1, PTGFR, MBD2, NPRL3, NPC2, CHRDL2,
G6PD, MX2, KNSTRN, SRC, NKG7, VDR, MTG2, P2RY1, LTA4H, TMEM86A, EMC9, PSME2, CSRNP1, ATG7, DCLK1, KCNMB4, PSMD14, TUBA8, B3GNT6, KCNA3, IFIT2, SLC6A4, LTC4S, RGS18, SQLE,
TRIM21, IRF9, ADAR, CSTB, SOCS1, DAP, GBP7, MYOF, FRG1, HPCAL1, LAP3, TTYH2, IL15RA, PYCARD, MX1, PLEK, VLDLR, AMIGO2, UBE2E1, SLC41A3, CCR5, WDSUB1, FPR2, DAPP1, MRPL3,
ZBP1, CKAP2L, BAK1, CYBA, NAMPT, UBB, TAP2, STAT2, TYROBP, ADGRG5, RASGEF1B, IDI1, SLAMF9, WNT5B, DHX58, RAB20, GFI1B, SMOX, NEU2, CD274, NXN, F11R, GNPDA1, CTDSPL, AICDA,
ANXA4, TNFRSF14, BRK1, GZMA, NDUFS5, UNC93B1, GBP5, RAB11A, UBE2L3, TTC32, LPP, FFAR2, BCAP31, TAPBP, APOL6, RNASE6, STOML1, AP1S3, RNF19B, TUBA4A, SLFN14, TRIM25, NMI, UNC5A, TACR2,
SMIM20, SIGLEC1, CPNE3, VGF, GP1BB, INPP1, PRF1, SMCHD1, ICAM4, NMNAT3, FASLG, RSU1, IBSP, GZMB, KLRC1, HK3, TREX1, GPR65, NT5C3A, MRPL27, TBCB, RNASEL, MYCT1, CEPT1, LIPG,
S100A13, CCDC102A, SPNS3, CCL8, TMEM50A, GTPBP2, SACK1G, FBXO39, ZCCHC2, GGT1, STARD3NL, TMEM140, LAG3, TMCC2, PMM2, XCL1, UBA7, MAP6, LSS, FHL1, ACTG2, CLIC4, DTX3L, CDA, RSAD2,
OGFR, DOK2, HNMT, NTN4, ACOD1, FAS, PSMA5, CCL2, RBM43, CLU, UBE2V1, CTSF, XDH, PML, HMGCS1, NACC2, MPC1, NLRC5, CLEC4E, ISG20

Gene list: Top 500 up genes for SARS-CoV-2 infection in Mesocricetus auratus hamster blood Day 3 from GSE162208
Study: GSE162208
